presynaptic active zone organization (GO:1990709)
Drosophila melanogaster, FlyEnrichr library GO Biological Process GeneRIF Predicted zscore

Set type: genes predicted for the term from their co-expression with genes already linked to it

Genes (128):
2mit, 5-HT1A, 5-HT2B, Ace, Actbeta, Alk, alphaSnap, Aplip1, Appl, AstC-R2, Atpalpha, bchs, beat-Ia, brp, Cadps, CaMKII, CASK, Cds, cmpy, comt, Cow, cpo, cpx, CRMP, Csas,
csw, Dap160, Ddc, Dh44-R1, dlg1, dnc, Dop1R1, Dop1R2, DopEcR, Drep3, Dscam2, eIF4EHP, elav, EndoA, FMRFaR, fred, futsch, fwe, Gad1, Galphao, Galphaq, Gfrl, Ggamma1, hook, Hs3st-A,
Hs3st-B, ICA69, jeb, Klp64D, lap, Lar, Lis-1, List, Lrp4, mei-P26, mGluR, miple1, Nep3, Nf1, Nlg2, Nlg3, Nrx-1, nSyb, nwk, Oamb, Octalpha2R, pan, Pde6, Pdfr, Pdp1,
pHCl-1, Pka-C1, Plc21C, pre-mod(mdg4)-AD, ps, Pur-alpha, Pvf3, qvr, Rab3, RabX4, Rbfox1, Rbp, rdgB, rg, Rh7, robo3, Rop, rut, Scgbeta, Schip1, Sema1a, sgg, Sh, Shal, shep,
shi, side, Sik2, slgA, Snap25, sNPF, sns, stmA, Syn, Synj, Syt1, Syt4, Tace, tau, Ten-a, ths, TkR86C, Tob, tow, toy, Tusp, tutl, unc-104, unc-13, unc79,
Vha100-1, wit, Zyx
